# reactive oxygen species biosynthetic process

Organism: Danio rerio
Source: ZFIN single-gene phenotypes, by affected structure or process
Aspect: biological process

The chemical reactions and pathways resulting in the formation of reactive oxygen species, any molecules or ions formed by the incomplete one-electron reduction of oxygen.

Genes whose perturbation gives this phenotype (2):
- badb (BCL2 associated agonist of cell death b): (increased process quality) AB + MO4-badb ZDB-PUB-210603-2
- sirt1 (sirtuin 1): (increased occurrence) sirt1<yu28/yu28> (AB) ZDB-PUB-190808-4

Identifier: GO:1903409
Synonyms: reactive oxygen species anabolism; reactive oxygen species biosynthesis; reactive oxygen species formation; reactive oxygen species synthesis
Parent terms: is a biosynthetic process; is a reactive oxygen species metabolic process
